Estrone 3-methyl ether
Homo sapiens, Probes & Drugs

Targets (5):
- FFP: biochemical pActivity 4.3
- HSD17B1 (hydroxysteroid 17-beta dehydrogenase 1): biochemical pActivity 4.62
- LMNA (lamin A/C): biochemical pActivity 4.45
- MAPT (microtubule associated protein tau): biochemical pActivity 4.9
- RECQL (RecQ like helicase): biochemical pActivity 5.8
